Structure: cardiac fibrous skeleton
Species: Mus musculus
Database: Alliance of Genome Resources curated wild-type expression
Identifier: EMAPA:36645
Parent terms: part of heart
Aspect: anatomical structure

Genes expressed here (1):
- Matn4 (matrilin 4): (TS27, immunohistochemistry) PMID:11279097
